Organism: Drosophila melanogaster
Source: FlyBase phenotype annotations (phenotypic class, or the anatomical structure affected)

Genes whose perturbation gives this phenotype (2):
- ci (cubitus interruptus): ci<Ce-2> PMID:10428032
- hh (hedgehog): hh<AC> PMID:12586063; hh<AC> PMID:10428032

Phenotype: denticle row 6
Posterior-most, and sixth from anterior, row of denticles in the ventral denticle belt.
Identifier: FBbt:00005207
Parent terms: is a denticle row
